Organism: Homo sapiens
Source: TransmiR v3, literature

Activated microRNAs (1):
- hsa-mir-29c: feedback loop; PMID 22850539

Transcription factor: BCL2L2 (BCL2 like 2)
